Organism: Arabidopsis thaliana
Source: Gene Ontology annotations
Aspect: biological process
Evidence codes: IBA biological aspect of ancestor; IEA electronic annotation; TAS traceable author statement

Genes annotated directly (7):
- ECR1 (E1 C-terminal related 1): acts upstream of or within, TAS PMID:10611386 | involved in, IEA; IBA
- AXL (AXR1-like protein): involved in, IEA; IBA
- RUB1 (uncharacterized protein): acts upstream of or within, TAS PMID:10322542
- RUB3 (ubiquitin-related protein 3): involved in, IBA
- AXR1 (NAD(P)-binding Rossmann-fold superfamily protein): involved in, IEA; IBA
- RCE1 (RUB1 conjugating enzyme 1): involved in, IBA; IEA
- AT2G18600 (Ubiquitin-conjugating enzyme family protein): involved in, IBA; IEA

GO term: protein neddylation
Covalent attachment of the ubiquitin-like protein NEDD8 (RUB1) to another protein.
Identifier: GO:0045116
Synonyms: RUB1-protein conjugation
Parent terms: is a protein modification by small protein conjugation
